Organism: Mus musculus
Source: Gene Ontology annotations
Aspect: biological process
Evidence codes: IEA electronic annotation; ISO sequence orthology

Genes annotated directly (1):
- Clec7a (C-type lectin domain family 7, member a): involved in, IEA; ISO

Further genes annotated to more specific terms (2):
- Clec4n (C-type lectin domain family 4, member n)
- Cd209b (CD209b antigen)

GO term: detection of fungus
The series of events in which a stimulus from a fungus is received and converted into a molecular signal.
Identifier: GO:0016046
Synonyms: detection of fungi
Parent terms: is a response to fungus; is a detection of other organism
Child terms with annotated genes: detection of yeast (3)
